GO term: long-chain fatty acid transmembrane transporter activity
Species: Dictyostelium discoideum
Database: Gene Ontology annotations
Description: Enables the transfer of a long-chain fatty acid from one side of a membrane to the other. A long-chain fatty acid has an aliphatic tail containing 13 to 22 carbons.
Identifier: GO:0005324
Parent terms: is a fatty acid transmembrane transporter activity
Aspect: molecular function
Evidence codes: IBA biological aspect of ancestor; ISS sequence or structural similarity

Genes annotated directly (3):
- abcD3 (ABC transporter D family protein): enables, IBA
- abcD2 (ABC transporter D family protein): enables, IBA
- abcD1 (ABC transporter D family protein): enables, ISS; IBA
